Organism: Gallus gallus
Source: Gene Ontology annotations
Aspect: biological process
Evidence codes: IBA biological aspect of ancestor; IEA electronic annotation

Genes annotated directly (6):
- PNP (purine nucleoside phosphorylase): involved in, IBA
- NMNAT3 (nicotinamide nucleotide adenylyltransferase 3): involved in, IBA; IEA
- NAMPTP1 (nicotinamide phosphoribosyltransferase pseudogene 1): involved in, IEA
- NMRK2 (nicotinamide riboside kinase 2): involved in, IEA
- NMNAT2 (nicotinamide nucleotide adenylyltransferase 2): involved in, IBA; IEA
- NAPRT (nicotinate phosphoribosyltransferase): involved in, IBA; IEA

GO term: NAD+ biosynthetic process via the salvage pathway
The chemical reactions and pathways resulting in the formation of nicotinamide-adenine dinucleotide (NAD+) from vitamin B3 derivatives (including nicotinic acid (NA) and nicotinamide (NAM)), beta-nicotinamide D-ribonucleotide (NMN), nicotinamide riboside (NR) or nicotinate riboside (NAR), without de novo synthesis.
Identifier: GO:0034355
Synonyms: NAD biosynthetic process via the salvage pathway; NAD salvage; NAD salvage pathway
Parent terms: is a NAD+ biosynthetic process; is a pyridine nucleotide salvage; is a purine nucleotide salvage
